Organism: Homo sapiens
Source: Harmonizome dataset HMDB Metabolites of Enzymes
Set type: metabolite
Association: protein-metabolite associations by manual literature curation
Measurement: association by literature curation

Genes (34):
CD36, PNLIPRP2, MOGAT1, PNLIPRP1, MOGAT2, PNPLA4, LPL, APOA1, APOA5, LIPF, CEL, LIPE, LIPC, APOB, DGAT2, LIPG, CETP, DGAT1, MTTP, CPT1A, MOGAT3, CPT1B, APOA4, LIPA, MGLL,
CPT2, APOC3, SLC27A1, PNPLA3, APOE, PLB1, P4HB, PNLIP, CES1

Gene list: TG(20:2n6/14:0/18:4(6Z,9Z,12Z,15Z))
Link: http://www.hmdb.ca/metabolites/HMDB53271
